Organism: Candida albicans SC5314
Source: Gene Ontology annotations
Aspect: molecular function
Evidence codes: IBA biological aspect of ancestor; ISA sequence alignment

Genes annotated directly (1):
- NTG1 (bifunctional N-glycosylase/AP lyase): enables, ISA PMID:18667577; IBA

GO term: oxidized pyrimidine nucleobase lesion DNA N-glycosylase activity
Catalysis of the removal oxidized pyrimidine bases by cleaving the N-C1' glycosidic bond between the oxidized pyrimidine and the deoxyribose sugar. The reaction involves formation of a covalent enzyme-pyrimidine base intermediate. Release of the enzyme and free base by a beta-elimination or a beta, gamma-elimination mechanism results in the cleavage of the DNA backbone 3' of the apyrimidinic (AP) site.
Identifier: GO:0000703
Synonyms: oxidized pyrimidine base lesion DNA N-glycosylase activity
Parent terms: is a oxidized base lesion DNA N-glycosylase activity
Child terms with annotated genes: 5-formyluracil DNA N-glycosylase activity (1); 5-hydroxymethyluracil DNA N-glycosylase activity (1)
